Organism: Homo sapiens
Source: miEAA, miRPathDB GO Biological process mature

microRNAs (4):
hsa-miR-625-3p, hsa-miR-126-3p, hsa-miR-451a, hsa-miR-184

microRNA set: regulation of fatty acid transport
